Organism: Homo sapiens
Source: miEAA, miRWalk GO mature

microRNAs (5):
- hsa-miR-1301-3p
- hsa-miR-155-5p
- hsa-miR-16-5p
- hsa-miR-183-5p
- hsa-miR-26b-5p

microRNA set: GO0006290 pyrimidine dimer repair
